Gene list: PMC6953027 F2
Species: Homo sapiens
Database: Enrichr library PFOCR Pathways 2023
Study: PMC6953027
Set type: genes read from a pathway figure of a published paper
Resource: https://pfocr.wikipathways.org/

Genes (27):
- KLF4 (KLF transcription factor 4)
- MYC (MYC proto-oncogene, bHLH transcription factor)
- DUSP9 (dual specificity phosphatase 9)
- GSC (goosecoid homeobox)
- HGF (hepatocyte growth factor)
- SMAD7 (SMAD family member 7)
- BDNF (brain derived neurotrophic factor)
- TCF3 (transcription factor 3)
- ESRRB (estrogen related receptor beta)
- SMAD6 (SMAD family member 6)
- FOXD3 (forkhead box D3)
- ID1 (inhibitor of DNA binding 1)
- NODAL (nodal growth differentiation factor)
- EGF (epidermal growth factor)
- CDX2 (caudal type homeobox 2)
- CDK4 (cyclin dependent kinase 4)
- PAX6 (paired box 6)
- CD2 (CD2 molecule)
- GATA6 (GATA binding protein 6)
- KLF2 (KLF transcription factor 2)
- GATA4 (GATA binding protein 4)
- LIF (LIF interleukin 6 family cytokine)
- ID2 (inhibitor of DNA binding 2)
- DAB2 (DAB adaptor protein 2)
- SOX2 (SRY-box transcription factor 2)
- LIFR (LIF receptor subunit alpha)
- MAX (MYC associated transcriptional regulator X)
